# DNA insertion or deletion binding (GO:0032135)

Organism: Saccharomyces cerevisiae
Source: YeastEnrichr library GO Molecular Function 2018
Set type: genes annotated to a Gene Ontology molecular function

Genes (9):
- MLH1 (mismatch repair ATPase MLH1)
- HFM1 (DNA helicase)
- MSH3 (mismatch repair protein MSH3)
- NHP10 (Nhp10p)
- MSH6 (mismatch repair ATPase MSH6)
- MSH2 (mismatch repair ATPase MSH2)
- MSH1 (mismatch repair ATPase MSH1)
- MLH2 (mismatch repair protein MLH2)
- PMS1 (ATP-binding mismatch repair protein)
